# DNA recombination

Organism: Caenorhabditis elegans
Source: Gene Ontology annotations
Aspect: biological process
Evidence codes: IBA biological aspect of ancestor; IEA electronic annotation

Any process in which a new genotype is formed by reassortment of genes resulting in gene combinations different from those that were present in the parents. In eukaryotes genetic recombination can occur by chromosome assortment, intrachromosomal recombination, or nonreciprocal interchromosomal recombination. Interchromosomal recombination occurs by crossing over. In bacteria it may occur by genetic transformation, conjugation, transduction, or F-duction.

Genes annotated directly: involved in, IEA (16):
cku-80, F23F1.5, him-6, K02F3.12, K07C5.3, lig-1, lig-4, nse-4, pif-1, rcq-5, rpa-1, rpa-2, rtel-1, slx-1, wrn-1, Y73B6BL.14

Genes annotated directly: involved in, IBA (4):
crn-1 exo-1 top-3A top-3B

Further genes annotated to more specific terms (82):
- brc-1 (Breast cancer type 1 susceptibility protein homolog;RING-type E3 ubiquitin transferase BRCA1)
- brc-2 (DNA repair protein brc-2)
- C23H4.6 (AAA_23 domain-containing protein;RecF/RecN/SMC N-terminal domain-containing protein)
- cin-4 (DNA topoisomerase-like protein cin-4)
- coh-1 (Rad21/Rec8-like protein C-terminal eukaryotic domain-containing protein;Rad21_Rec8 domain-containing protein)
- cosa-1 (Cyclin N-terminal domain-containing protein)
- D1007.8 (Nucleic acid-binding, OB-fold protein)
- dog-1 (Helicase ATP-binding domain-containing protein)
- dss-1 (putative 26S proteasome complex subunit dss-1)
- eme-1 (Crossover junction endonuclease MUS81;ERCC4 domain-containing protein)
- ercc-1 (ERCC1-like central domain-containing protein)
- evl-18 (Cell division control protein 45 homolog)
- F35H10.5 (Centromere protein X)
- fcd-2 (FANCD2)
- gen-1 (GEN1 Holliday junction resolvase homolog)
- helq-1 (Helicase POLQ-like)
- him-14 (MutS protein homolog him-14)
- him-17 (High Incidence of Males (increased X chromosome loss))
- him-18 (SAP domain-containing protein)
- him-3 (HORMA domain-containing protein)
- him-5 (High Incidence of Males (increased X chromosome loss))
- htp-1 (HORMA domain-containing protein)
- htp-2 (HORMA domain-containing protein)
- htp-3 (HORMA domain-containing protein)
- lem-3 (Ankyrin repeat and LEM domain-containing protein 1 homolog)
- lis-1 (Lissencephaly-1 homolog)
- mcm-2 (DNA replication licensing factor MCM2)
- mcm-3 (DNA replication licensing factor MCM3)
- mcm-4 (DNA replication licensing factor mcm-4)
- mcm-5 (DNA replication licensing factor mcm-5)
- mcm-6 (DNA replication licensing factor mcm-6)
- mcm-7 (DNA replication licensing factor MCM7)
- mre-11 (Double-strand break repair protein mre-11)
- msh-5 (MutS protein homolog 5)
- mus-81 (Crossover junction endonuclease MUS81)
- mut-7 (Exonuclease mut-7)
- mys-1 (Histone acetyltransferase Tip60 homolog)
- nabp-1 (GTP_EFTU_D2 domain-containing protein;OB domain-containing protein)
- nap-1 (Nucleosome assembly protein 1-like 1)
- nse-1 (Phorbol-ester/DAG-type domain-containing protein)
- pch-2 (Putative pachytene checkpoint protein 2)
- pph-4.1 (Serine/threonine-protein phosphatase 4 catalytic subunit 1)
- pph-4.2 (Serine/threonine-protein phosphatase 4 catalytic subunit 2)
- psf-2 (putative DNA replication complex GINS protein PSF2)
- R03H10.6 (Replication protein A OB domain-containing protein)
- R03H10.7 (Replication protein A OB domain-containing protein)
- R05D3.12 (DNA topoisomerase 2;Putative DNA topoisomerase 2, mitochondrial)
- rad-50 (DNA repair protein rad-50;Zinc-hook domain-containing protein)
- rad-51 (DNA repair protein RAD51 homolog)
- rad-54.B (DNA repair and recombination protein RAD54-like)
- rad-54.L (DNA repair and recombination protein RAD54-like)
- rec-1 (uncharacterized protein)
- rec-8 (Meiotic recombination protein rec-8)
- rev-3 (DNA polymerase)
- rfs-1 (RAD51-like protein 1)
- rmh-1 (RecQ-mediated genome instability protein 1 homolog)
- rmh-2 (RecQ-mediated genome instability protein 1)
- rmif-2 (RecQ-mediated genome instability protein 2 homolog)
- rpa-4 (RPA_C domain-containing protein;Replication protein A C-terminal domain-containing protein)
- scc-1 (Sister chromatid cohesion protein 1)
- scc-2 (Nipped-B-like protein scc-2)
- scc-3 (Cohesin subunit scc-3)
- sld-5 (DNA replication complex GINS protein SLD5;DNA replication complex GINS protein SLD5 C-terminal domain-containing protein)
- smc-5 (Structural maintenance of chromosomes protein 5)
- smc-6 (Structural maintenance of chromosomes protein 6 homolog smc-6)
- spo-11 (DNA topoisomerase (ATP-hydrolyzing);Meiotic recombination protein spo-11)
- sws-1 (SWIM-type domain-containing protein)
- syp-2 (Biogenesis of lysosome-related organelles complex 1 subunit 1)
- syp-3 (Synaptonemal complex protein 3)
- syp-4 (Synaptonemal complex protein 4)
- syp-5 (ING domain-containing protein;PH domain-containing protein)
- top-2 (DNA topoisomerase 2 top-2)
- wdr-48 (WD repeat-containing protein 48 homolog)
- xpf-1 (DNA repair endonuclease XPF)
- Y48E1C.1 (Centromere protein S;Eukaryotic translation initiation factor 3 30 kDa subunit)
- Y57A10A.13 (3'-5' exonuclease domain-containing protein)
- zhp-1 (Zip homologous protein 1)
- zhp-2 (Zip homologous protein 2)
- zhp-3 (Zip homologous protein 3)
- zhp-4 (Zip homologous protein 4)
- ZK1098.3 (uncharacterized protein)
- ZK1248.11 (E3 SUMO-protein ligase NSE2)

Identifier: GO:0006310
Parent terms: is a DNA metabolic process
Child terms with annotated genes: recombinational repair (57); mitotic recombination (4); homologous recombination (49); DNA strand invasion (3); resolution of DNA recombination intermediates (4)
